Organism: Homo sapiens
Source: Rat Genome Database disease ontology annotations
Evidence codes: IAGP association of genotype and phenotype

Genes annotated directly (1):
- APC (APC regulator of Wnt signaling pathway): IAGP PMID:11891193

Further genes annotated to more specific terms (2):
- SRC (SRC proto-oncogene, non-receptor tyrosine kinase)
- BRAF (B-Raf proto-oncogene, serine/threonine kinase)

Disease: acinar cell carcinoma
A carcinoma that has material basis in abnormally proliferating cells, derives from spindle cells and/or derives from giant cells.
Identifier: DOID:3025
Synonyms: acinar carcinoma; acinar carcinomas; acinar cell adenocarcinoma; Acinar Cell Adenocarcinomas; Acinar Cell Carcinomas; Acinic Cell Adenocarcinoma
Parent terms: is a adenocarcinoma; is a malignant cystadenoma
Child terms with annotated genes: pancreatic acinar cell adenocarcinoma (2)
